# abnormal M line morphology

Organism: Mus musculus
Source: Mouse Genome Informatics, Mammalian Phenotype annotations of single-gene genotypes

any structural anomaly of the band in the center of the H band that contains proteins that crosslink the thick filament system (myosins) and the M-band part of the elastic filaments

Genes whose perturbation gives this phenotype (4):
- Cap2 (cyclase associated actin cytoskeleton regulatory protein 2): Cap2<tm1e(EUCOMM)Wtsi>/Cap2<tm1e(EUCOMM)Wtsi> PMID:22945801
- Mybpc3 (myosin binding protein C, cardiac): Mybpc3<tm1Jse>/Mybpc3<tm1Jse> PMID:10545522; Mybpc3<tm1.1Jse>/Mybpc3<tm1.1Jse> PMID:10545522
- Smarcd3 (SWI/SNF related BAF chromatin remodeling complex subunit D3): Smarcd3<tm1.2Bbr>/Smarcd3<tm1.2Bbr> PMID:29183906
- Ttn (titin): Ttn<tm1.1Isrd>/Ttn<tm1.1Isrd> PMID:20855473

Further genes annotated to more specific terms (1):
Lmod2

Identifier: MP:0004094
Synonyms: abnormal M-line morphology
Parent terms: is a abnormal A band morphology
Child terms with annotated genes: absent M line (1)
